Cell type: Immature gc, Brain
Species: Mus musculus
Database: singleCellBase
Papers: Conserved properties of dentate gyrus neurogenesis across postnatal development revealed by single-cell RNA sequencing
Tissue: Brain

Markers, PMID 29335606 (1):
Fxyd7
